# snowflake vitreoretinal degeneration

Organism: Homo sapiens
Source: Rat Genome Database disease ontology annotations
Evidence codes: EXP inferred from experiment; IAGP association of genotype and phenotype

An eye degenerative disease characterized by fibrillar degeneration of the vitreous humor, early-onset cataract, minute crystalline deposits in the neurosensory retina, and retinal detachment that has material basis in heterozygous mutation in KCNJ13 on chromosome 2q37.1.

Genes annotated directly (1):
- KCNJ13 (potassium inwardly rectifying channel subfamily J member 13): EXP from CTD; IAGP from OMIM

Identifier: DOID:0111570
Synonyms: snowflake degeneration in hereditary vitreoretinal degeneration; SVD; vitreoretinal degeneration, Snowflake type
Parent terms: is a autosomal dominant disease; is a retinal degeneration; is a eye degenerative disease
